Organism: Mus musculus
Source: Gene Ontology annotations
Aspect: biological process
Evidence codes: IEA electronic annotation; ISO sequence orthology

Genes annotated directly (4):
- Jund (jun D proto-oncogene, AP-1 transcription factor subunit): involved in, IEA
- Jun (Jun proto-oncogene, AP-1 transcription factor subunit): involved in, IEA
- Hrh3 (histamine receptor H3): involved in, ISO
- Fos (Fos proto-oncogene, AP-1 transcription factor subunit): involved in, IEA

Further genes annotated to more specific terms (29):
- Mir342 (microRNA 342)
- Fdx1 (ferredoxin 1)
- Rap1b (RAS related protein 1b)
- Slc5a5 (solute carrier family 5 (sodium iodide symporter), member 5)
- Adcy1 (adenylate cyclase 1)
- Mir466 (microRNA 466)
- Cftr (CF transmembrane conductance regulator)
- Efna5 (ephrin A5)
- Adcy2 (adenylate cyclase 2)
- Mir466p (microRNA 466p)
- Adcy6 (adenylate cyclase 6)
- Hdac8 (histone deacetylase 8)
- Creb1 (cAMP responsive element binding protein 1)
- Epha5 (Eph receptor A5)
- Adcy8 (adenylate cyclase 8)
- Mir466b-1 (microRNA 466b-1)
- Adcy3 (adenylate cyclase 3)
- Mir466b-3 (microRNA 466b-3)
- Mir466b-8 (microRNA 466b-8)
- Ahr (aryl-hydrocarbon receptor)
- Mir466c-1 (microRNA 466c-1)
- Rap1a (Rap1a member of RAS oncogene family)
- Mir466b-2 (microRNA 466b-2)
- Akr1c18 (aldo-keto reductase family 1, member C18)
- Gnai1 (G protein subunit alpha i1)
- Mir466e (microRNA 466e)
- Ptger3 (prostaglandin E receptor 3 (subtype EP3))
- Fdx2 (ferredoxin 2)
- Adcy5 (adenylate cyclase 5)

GO term: response to forskolin
Any process that results in a change in state or activity of a cell or an organism (in terms of movement, secretion, enzyme production, gene expression, etc.) as a result of a forskolin stimulus.
Identifier: GO:1904321
Parent terms: is a response to lipid; is a response to alcohol; is a response to ketone
Child terms with annotated genes: cellular response to forskolin (29)
